epithelial cilium movement involved in determination of left/right asymmetry
Rattus norvegicus, Gene Ontology annotations

The movement of cilia of epithelial cells of the Left Right Organizer (LRO), also referred to as the node in mouse or the Kupffer's vesicle in zebrafish, resulting in the leftward fluid flow across the LRO and generation or transport of a signal which determines asymmetry in an organism's body plan with respect to the left and right halves.

Identifier: GO:0060287
Synonyms: cilium movement involved in determinationof L/R asymmetry
Parent terms: is a epithelial cilium movement involved in extracellular fluid movement; part of determination of left/right symmetry
Aspect: biological process
Evidence codes: IBA biological aspect of ancestor; IEA electronic annotation; ISO sequence orthology; ISS sequence or structural similarity

Genes annotated directly (6):
- Ccdc39 (coiled-coil domain 39 molecular ruler complex subunit): involved in, ISS; IBA; IEA; ISO
- Ccdc40 (coiled-coil domain 40 molecular ruler complex subunit): involved in, IEA; ISO
- Dnaaf11 (dynein axonemal assembly factor 11): acts upstream of or within, ISO | involved in, IEA; ISO
- Odad4 (outer dynein arm docking complex subunit 4): acts upstream of or within, ISO | involved in, IEA; ISO
- Ofd1 (Ofd1 centriole and centriolar satellite protein): involved in, ISO
- Rfx3 (regulatory factor X3): involved in, IEA; ISO

Genes annotated directly: acts upstream of or within, ISO (5):
Cfap45, Cfap53, Dnah11, Invs, Odad3
